Tetraspanin/Peripherin
Homo sapiens, Harmonizome dataset InterPro Predicted Protein Domain Annotations

Link: https://www.ebi.ac.uk/interpro/entry/IPR018499
Set type: protein domain
Association: protein-protein domain associations by sequence similarity to domain signatures
Measurement: association by computational motif search

Genes (33):
- TSPAN8 (tetraspanin 8)
- CD53 (CD53 molecule)
- CD82 (CD82 molecule)
- ROM1 (retinal outer segment membrane protein 1)
- TSPAN19 (tetraspanin 19)
- UPK1B (uroplakin 1B)
- CD37 (CD37 molecule)
- TSPAN4 (tetraspanin 4)
- TSPAN31 (tetraspanin 31)
- UPK1A (uroplakin 1A)
- TSPAN3 (tetraspanin 3)
- TSPAN16 (tetraspanin 16)
- CD63 (CD63 molecule)
- TSPAN9 (tetraspanin 9)
- TSPAN10 (tetraspanin 10)
- TSPAN5 (tetraspanin 5)
- TSPAN32 (tetraspanin 32)
- TSPAN1 (tetraspanin 1)
- TSPAN14 (tetraspanin 14)
- CD151 (CD151 molecule (Raph blood group))
- TSPAN18 (tetraspanin 18)
- PRPH2 (peripherin 2)
- TSPAN17 (tetraspanin 17)
- TSPAN6 (tetraspanin 6)
- CD81 (CD81 molecule)
- TSPAN2 (tetraspanin 2)
- TSPAN7 (tetraspanin 7)
- TSPAN13 (tetraspanin 13)
- CD9 (CD9 molecule)
- TSPAN12 (tetraspanin 12)
- TSPAN33 (tetraspanin 33)
- TSPAN11 (tetraspanin 11)
- TSPAN15 (tetraspanin 15)
